Norovirus Hu/GII.3/CBNU1/2006/KOR full_polyprotein 1..1699
Homo sapiens, Enrichr library Virus-Host PPI P-HIPSTer 2020

Set type: human proteins that interact, or are predicted to interact, with a virus or viral protein
Resource: http://phipster.org/

Genes (42):
ABL1, ATM, BAG3, BRCA1, CBX5, CD8A, CDK2, CSNK2A1, CTNNB1, CUL1, CUL3, ELAVL1, EP300, ESR1, FN1, GRB2, HSP90AA1, HSP90AB1, LILRB1, NPM1, PFAS, PLEC, SFN, SQSTM1, SRC,
STAT1, STAT3, SUMO2, TAP2, TERF1, TERF2, TP53, TRAF2, TRIB3, VCAM1, VCP, YWHAB, YWHAE, YWHAG, YWHAH, YWHAQ, YWHAZ
